Organism: Homo sapiens
Source: Harmonizome dataset Pathway Commons Protein-Protein Interactions
Set type: interacting protein
Association: protein-protein associations from low-throughput or high-throughput protein-protein interaction data
Measurement: association by data aggregation

Genes (1):
POMP

Gene list: KCNA10
potassium channel, voltage gated shaker related subfamily A, member 10. Potassium channels represent the most complex class of voltage-gated ion channels from both functional and structural standpoints. Their diverse functions include regulating neurotransmitter release, heart rate, insulin secretion, neuronal excitability, epithelial electrolyte transport, smooth muscle contraction, and cell volume. Four sequence-related potassium channel genes - shaker, shaw, shab, and shal - have been identified in Drosophila, and each has been shown to have human homolog(s). This gene encodes a member of the potassium channel, voltage-gated, shaker-related subfamily. This member contains six membrane-spanning domains with a shaker-type repeat in the fourth segment. It is specifically regulated by cGMP and postulated to mediate the effects of substances that increase intracellular cGMP. This gene is intronless, and the gene is clustered with genes KCNA2 and KCNA3 on chromosome 1. [provided by RefSeq, Jul 2008] (NCBI Entrez Gene Database, 3744)
Link: http://www.ncbi.nlm.nih.gov/gene/3744
